Organism: Homo sapiens
Source: miEAA, GO Annotations indirect mature

microRNAs (21):
- hsa-miR-595
- hsa-miR-16-5p
- hsa-miR-744-3p
- hsa-miR-6719-3p
- hsa-miR-487b-3p
- hsa-miR-4762-3p
- hsa-miR-5696
- hsa-miR-382-5p
- hsa-miR-579-3p
- hsa-miR-4526
- hsa-miR-6730-3p
- hsa-miR-664b-3p
- hsa-miR-155-5p
- hsa-miR-744-5p
- hsa-miR-4424
- hsa-miR-335-3p
- hsa-miR-495-5p
- hsa-miR-3660
- hsa-miR-4256
- hsa-miR-26b-5p
- hsa-miR-203a-3p

microRNA set: UFM1 transferase activity (GO:0071568)
